Organism: Homo sapiens
Source: Enrichr library Rummagene signatures
Set type: gene sets mined from supplementary tables of open-access papers
Resource: https://rummagene.com/

Labelled up (209):
ACOT1, ACOT2, ACSL1, ADGRG1, ADGRL1, AGBL3, AGFG2, AMHR2, ANKRD22, ANKRD54, AP1M2, ARFGEF3, ARHGEF38, ARID2, ASNS, ASNSD1, AZGP1, BAZ1B, BHLHE41, BMP6, BMX, CA2, CA8, CALB1, CAMK1,
CAND2, CASZ1, CCDC112, CCL28, CD24, CDHR2, CDKN1C, CEACAM1, CEACAM5, CEACAM6, CEACAM7, CEP290, CEP78, CFL1, CHMP7, CHRM4, CLDN1, CLDN7, CLEC5A, CLMN, CMTR1, COBL, CPE, CRYAB, CRYL1,
CTH, CUL5, CXADR, CXCL16, CYB5A, CYFIP2, CYTL1, DCAF4, DCAF4L1, DCAF4L2, DCLRE1C, DEPTOR, DMPK, DNTT, DSC2, EFR3B, EHF, ELF3, EML5, EPCAM, EXOC6, EYA1, FAM184A, FBXO28, FCRL3,
FCRL5, FGL1, FXYD3, GLB1L2, GLS2, GMEB1, GPM6B, GPR160, GRB14, GSC, GUF1, GULP1, GXYLT2, HCN1, HDGF, HEATR1, HMGXB4, HNRNPK, HOOK1, ID2, IMPDH2, INSL6, INTS2, IQCC, IST1,
KCNA3, KIAA0232, KLK10, KLK7, KRT10, KRT15, KRT16, KRT8, LAMA2, LINGO2, LRAT, LRATD2, LY6G6F, MACC1, MGP, MKNK2, MMP7, MTUS1, MUC16, MYB, NDFIP2, NEU2, NKAPL, NR1H4, OPN5,
OR1L8, OXCT1, PCDH15, PICALM, PIP4K2B, PITRM1, PLCE1, PPM1K, PPP1R9A, PRDM1, PRORP, PRRG4, PRSS12, PSG1, PSG3, PSG4, PSG6, PSG7, PSG8, PSG9, PTCHD1, PTCRA, PTPN22, PUF60, RAB11A,
RARRES1, RASEF, RASSF9, RBM46, RBPJ, RETREG1, RNF125, RNF133, RPUSD2, RRAGD, RTKN2, S100A14, SAMD12, SCAMP5, SEL1L3, SEMA3G, SHC4, SLC12A2, SLC27A2, SLC28A3, SLC2A12, SLC45A1, SMIM15, SNAPC2, SNRNP48,
SORL1, SPRR2A, SPRR2B, SPRR2D, SPRR2E, SPRR2F, SPRR2G, SPRY1, ST14, ST6GAL1, STC2, SUGP1, SUSD5, TENM1, TLCD4, TMEM11, TMEM141, TMIE, TNIK, TNNT2, TOR1AIP1, TRAPPC1, TRIM66, TSN, TTC39A,
TTLL13, VGLL4, VSNL1, VWDE, WDR41, XAF1, YJU2, ZMIZ1, ZNF750

Gene set: PMC9301135-DataSheet1.xlsx-up Genes After TF pertrubation-Unnamed 12
Study: PMC9301135
